Transcription factor: Hr (Hr, lysine demethylase and nuclear receptor corepressor)
Species: Mus musculus
Database: TFLink, small-scale evidence

Targets (1):
- Dlx3 (distal-less homeobox 3): inferred by curator [TRRUST]; PMID 22442153, 29087512
